# CALCIUM SULFATE

Organism: Homo sapiens
Source: DSigDB
Evidence: text mining of abstracts

Genes named with it (3):
- ADA (adenosine deaminase): PMID 23204720, 20677962, 20970539, 23018227, 23031732, 23066289
- BMP2 (bone morphogenetic protein 2): PMID 20098183, 23565253, 23565253, 24691672, 22994418, 22994418
- SLC25A20 (solute carrier family 25 member 20): PMID 20148223, 20148223, 22946189, 20527163, 21634155
